Autoimmune Lymphoproliferative Syndrome
Homo sapiens, DisGeNET, curated associations

UMLS: C1328840
Class: Disease or Syndrome

Associated genes (8):
- FAS (Fas cell surface death receptor): score 1.00; CTD, GENOMICS_ENGLAND, ORPHANET, UNIPROT; 18 papers
- FASLG (Fas ligand): score 0.89; CTD, GENOMICS_ENGLAND, ORPHANET, UNIPROT; 5 papers
- CASP10 (caspase 10): score 0.40; ORPHANET; 2 papers
- NRAS (NRAS proto-oncogene, GTPase): score 0.35; CTD; 1 papers
- CASP8 (caspase 8): score 0.33; CTD; 0 papers
- PRKCD (protein kinase C delta): score 0.31; ORPHANET; 1 papers
- TNFAIP3 (TNF alpha induced protein 3): score 0.31; GENOMICS_ENGLAND; 1 papers
- RASGRP1 (RAS guanyl releasing protein 1): score 0.31; ORPHANET; 1 papers
